deoxyhypusine monooxygenase activity
Drosophila melanogaster, Gene Ontology annotations

Catalysis of the reaction: protein N6-(4-aminobutyl)-L-lysine + donor-H2 + O2 = protein N6-((R)-4-amino-2-hydroxybutyl)-L-lysine + acceptor + H2O.

Identifier: GO:0019135
Synonyms: deoxyhypusine hydroxylase activity
Parent terms: is a monooxygenase activity; is a oxidoreductase activity, acting on paired donors, with incorporation or reduction of molecular oxygen; is a catalytic activity, acting on a protein
Aspect: molecular function
Evidence codes: IBA biological aspect of ancestor; IEA electronic annotation; IGI genetic interaction; ISS sequence or structural similarity

Genes annotated directly (1):
- nero (nero): enables, IGI with UniProtKB:Q9BU89 PMID:19546244; IEA; ISS; IBA
